Organism: Mus musculus
Source: RegNetwork

Targets (23):
- BC017612
- Ncoa6 (nuclear receptor coactivator 6)
- Chmp5 (charged multivesicular body protein 5)
- Cyria (CYFIP related Rac1 interactor A)
- Nrep (neuronal regeneration related protein)
- Scn11a (sodium channel, voltage-gated, type XI, alpha)
- Dio1 (deiodinase, iodothyronine, type I)
- Ccpg1 (cell cycle progression 1)
- Sf3b1 (splicing factor 3b, subunit 1)
- Mgat4b (mannoside acetylglucosaminyltransferase 4, isoenzyme B)
- Armcx2 (armadillo repeat containing, X-linked 2)
- Dpysl5 (dihydropyrimidinase-like 5)
- Api5 (apoptosis inhibitor 5)
- Chgb (chromogranin B)
- Cd2ap (CD2-associated protein)
- Marcksl1 (MARCKS-like 1)
- Nfyb (nuclear transcription factor-Y beta)
- Marchf6 (membrane associated ring-CH-type finger 6)
- Tgfb2 (transforming growth factor, beta 2)
- Kdm6a (lysine (K)-specific demethylase 6A)
- Eif2s1 (eukaryotic translation initiation factor 2, subunit 1 alpha)
- Tnk1 (tyrosine kinase, non-receptor, 1)
- Arid4b (AT-rich interaction domain 4B)

Regulator: mmu-miR-125b-2-3p
